Organism: Homo sapiens
Source: Harmonizome dataset CTD Gene-Chemical Interactions
Set type: chemical
Association: gene-chemical associations by manual literature curation
Measurement: association by literature curation

Genes (13):
- ACE (angiotensin I converting enzyme)
- ADM (adrenomedullin)
- AGT (angiotensinogen)
- EDN1 (endothelin 1)
- F2 (coagulation factor II, thrombin)
- F5 (coagulation factor V)
- IL6 (interleukin 6)
- NPPA (natriuretic peptide A)
- PTHLH (parathyroid hormone like hormone)
- REN (renin)
- SLC15A1 (solute carrier family 15 member 1)
- SLC15A2 (solute carrier family 15 member 2)
- TGFB1 (transforming growth factor beta 1)

Set: quinapril
An isoquinoline that has formula C25H30N2O5. (Chemical Entities of Biological Interest Ontology, CHEBI_8713)
Link: http://ctdbase.org/detail.go?type=chem&acc=C041125
